CX-6258
Homo sapiens, Probes & Drugs

Targets (4):
- PIM2 (Pim-2 proto-oncogene, serine/threonine kinase): inhibitor; biochemical pActivity 7.6
- PIM1 (Pim-1 proto-oncogene, serine/threonine kinase): inhibitor; biochemical pActivity 8.3
- FLT3 (fms related receptor tyrosine kinase 3): biochemical pActivity 6.87
- PIM3 (Pim-3 proto-oncogene, serine/threonine kinase): inhibitor; biochemical pActivity 7.8
